GO term: ureteric bud formation
Species: Sus scrofa
Database: Gene Ontology annotations
Description: The developmental process pertaining to the initial formation of the ureteric bud from the Wolffian duct. This process begins when the bud protrudes from the duct and ends when it is a recognizable bud.
Identifier: GO:0060676
Parent terms: is a mesonephric tubule formation; part of ureteric bud morphogenesis
Aspect: biological process
Evidence codes: IEA electronic annotation

Genes annotated directly (3):
- GDNF (glial cell derived neurotrophic factor): involved in, IEA
- GATA3 (GATA binding protein 3): involved in, IEA
- GREM1 (gremlin 1, DAN family BMP antagonist): involved in, IEA
